Organism: Homo sapiens
Source: DoRothEA, low-confidence levels D and E
Confidence scale: A (highest, curated) to E (lowest, predicted from motifs or co-expression)

Confidence E, positive mode of regulation (224):
AAAS, ABHD14B, ACAD10, ACP6, ACRBP, ALG10B, ANKAR, ANKRD16, ANKZF1, ARIH2OS, ARMCX5, ASB16, BBOF1, C12orf76, C14orf93, C17orf75, C21orf58, C2orf68, C4orf36, C5orf63, C8orf44, CARF, CBFA2T2, CBR4, CCDC122,
CCDC15, CCDC191, CCDC30, CDNF, CENPC, CEP192, CEP44, CFAP70, COPS7B, COQ4, COX11, COX15, CRBN, CTPS2, CUL7, CYB5D2, CYB5R5, DCAKD, DHX58, DUS4L, DYNC2LI1, DZANK1, DZIP3, EFCAB6, EFCAB7,
ELMOD2, ENOSF1, ERI2, ERMARD, ETAA1, ETFBKMT, FAHD2B, FAM111A, FAM185A, FAM227B, FAM47E, FBXL4, GABPB2, GATAD1, GDF9, GLE1, GOLGA1, GPALPP1, GPATCH1, GRID2IP, GSTO2, GTPBP10, HAUS3, HPS4, IFT74,
IFT88, INTU, IRAK1BP1, KANSL1L, KIAA0319L, KLHL32, KRIT1, L3MBTL1, LETMD1, LIAS, LMLN, LRIG2, LYPLAL1, LYSMD1, MAN1B1, MCEE, MCMDC2, METTL25B, MIPOL1, MKS1, MLH3, MORN1, MTHFSD, N4BP2L2, NBPF11,
NDUFA10, NFS1, NHLRC3, NICN1, NSUN6, NUDT13, NUDT6, NUMA1, ORC3, ORC4, PAAF1, PARN, PARP2, PCBD2, PCYOX1L, PEX1, PGAP2, PIGV, PLAG1, POLI, POLL, PPIP5K1, PPP1R3E, PPWD1, PRMT7,
PSME3IP1, PSTK, PTCD2, PTGR2, RABL2A, RCOR3, RECQL5, RELCH, RIC3, RNF170, RRAGB, SDHAF4, SEPSECS, SETDB2, SIRT3, SIRT5, SLC24A1, SLC2A11, SLC35E3, SLX4IP, SPAG16, SPATA7, SPEF2, SPG11, SRGAP3,
STAMBP, TAMM41, TARS2, TCEANC2, TDRD3, THAP6, TKFC, TMCO6, TMEM116, TMEM161B, TMEM260, TMEM42, TRAM1L1, TRIM41, TRIM45, TRIM66, TRMT10A, TSGA10, TTC12, UBE3B, UBN2, VIPAS39, VPS52, WBP2NL, WDR31,
WDR5B, WDR88, XPNPEP3, ZBED8L, ZBTB25, ZBTB37, ZC3H6, ZFP14, ZFP62, ZFYVE26, ZKSCAN1, ZKSCAN3, ZMAT1, ZMYM1, ZMYM6, ZNF182, ZNF226, ZNF236, ZNF311, ZNF334, ZNF33A, ZNF33B, ZNF385C, ZNF429, ZNF44,
ZNF518A, ZNF525, ZNF546, ZNF571, ZNF572, ZNF585A, ZNF605, ZNF606, ZNF619, ZNF662, ZNF665, ZNF701, ZNF736, ZNF737, ZNF763, ZNF765, ZNF793, ZNF808, ZNF839, ZNF84, ZNF844, ZNF846, ZNF90, ZNF91

Transcription factor: ZNF717 (zinc finger protein 717)
